Organism: Homo sapiens
Source: PathWhiz, Enrichment Map gene sets

Genes (18):
ALDOB, CAD, BPGM, ENO1, FBP2, G6PC3, GALM, GAPDHS, GPI, HK1, MDH2, MPC1, PANK4, PCK2, PGAM1, SLC25A18, SLC2A13, TPI1

Pathway: Triosephosphate Isomerase Deficiency
Identifier: PW121883
